Organism: Homo sapiens
Source: miEAA, miRTarBase mature

microRNAs (23):
hsa-miR-4668-5p, hsa-miR-4311, hsa-miR-6742-3p, hsa-miR-3200-5p, hsa-miR-6716-5p, hsa-miR-342-3p, hsa-miR-6783-3p, hsa-miR-138-5p, hsa-miR-939-3p, hsa-miR-1228-3p, hsa-miR-204-3p, hsa-miR-7162-3p, hsa-miR-4649-3p, hsa-miR-632, hsa-miR-4646-5p, hsa-miR-615-3p, hsa-miR-4284, hsa-miR-6852-5p, hsa-miR-6821-5p, hsa-miR-127-5p, hsa-miR-1276, hsa-miR-3613-3p, hsa-miR-1343-3p

microRNA set: PHKG2
